Organism: Schizosaccharomyces pombe
Source: PomBase single-locus phenotype annotations

Genes whose perturbation gives this phenotype (4):
- cdc2 (cyclin-dependent protein kinase Cdk1/Cdc2): cdc2-DL41 (amino_acid_mutation, Overexpression, microscopy) PMID:7774573
- mog1 (Ran GTPase-binding protein Mog1): mog1::ura4 (disruption, Null, microscopy) PMID:11290708
- pim1 (RCC1 family Ran GEF): pim1-46 (unknown, Not assayed or wild type, microscopy) PMID:8387358
- sar1 (Arf family GTPase SAR1): sar1delta (deletion, microscopy) PMID:11839792

Phenotype: abnormal mitotic cell cycle arrest with condensed chromosomes, septated cell
A cellular process phenotype in which progression through the mitotic cell cycle is arrested when cells have condensed chromosomes and a single, normally located septum, under conditions where arrest does not normally occur.
Identifier: FYPO:0004719
Synonyms: abnormal cell cycle arrest with condensed chromosomes, septated cell during mitotic cell cycle; abnormal mitotic cell cycle arrest with condensed chromosomes, septated cell during vegetative growth; abnormal mitotic cell cycle arrest with condensed chromosomes, septated vegetative cell
Parent terms: is a abnormal mitotic cell cycle arrest with condensed chromosomes
Child terms with annotated genes: abnormal mitotic cell cycle arrest with condensed chromosomes, septated cell with 1C DNA content per nucleus (2)
